Organism: Homo sapiens
Source: Enrichr library DSigDB
Set type: genes related to a drug: targets, kinase assay hits, perturbation signatures and literature links
Resource: http://tanlab.ucdenver.edu/DSigDB/DSigDBv1.0/

Genes (14):
ABCB1, ABCB6, AKR1C3, AR, CYP1A2, HIF1A, HPGD, NFE2L2, NR3C1, PPARG, PTGS1, PTGS2, TDP1, VCP

Gene set: Flufenamic acid-(benzoic ring-13C6) TTD 00008058
